PMC9548179-11658 2022 390 MOESM3 ESM.xlsx-02 DEG NC Sh sh-HighExp-Exosomal DNAJB11 Promotes The Development Of Pancreatic Cancer By Modulating EGFR MAPK Pathway EGFR
Homo sapiens, Enrichr library Rummagene kinases

Study: PMC9548179
Set type: gene sets mined from supplementary tables of open-access papers
Resource: https://rummagene.com/

Genes (678):
AADAT, ABCA1, ABL2, ACKR3, ACOT9, ACSL1, ACSL3, ADM, ADTRP, AGO2, AGO4, AGPAT4, AGR2, AK8, AKIRIN2, AKNA, ALG2, ALMS1, ALOXE3, AMD1, AMDHD1, AMH, AMMECR1, AMOTL2, ANG,
ANGPTL2, ANGPTL4, ANKRD12, ANXA5, AOC2, AOC3, AREG, ARF4, ARHGAP42, ARID3A, ARID3B, ARL13B, ARL14EPL, ARL4D, ARMCX3, ARMCX5, ARRDC3, ARRDC4, ARSB, ASB1, ASIC3, ATF3, ATG2A, ATG4A, ATP13A3,
ATP2B1, ATP6V1B2, AVPI1, AZI2, B3GNT5, BATF2, BCL2L11, BCOR, BET1L, BEX1, BEX2, BHLHA15, BLOC1S3, BRD1, BTG1, BZW1, C1QL4, CACNA1A, CACNG8, CAMTA2, CAPRIN2, CASP3, CATSPERG, CCDC122, CCDC15,
CCDC163, CCDC17, CCDC71L, CCL20, CCN2, CCNJ, CD68, CDCP1, CDH15, CDK11A, CDK11B, CDK2AP2, CDK6, CDKN2D, CEACAM19, CEBPB, CEBPD, CEP95, CHIC2, CHMP1B, CHMP4C, CHTOP, CIART, CIRBP, CITED2,
CITED4, CLCN6, CLDN15, CLEC18A, CLEC18B, CLEC18C, CMTR2, CNBP, COA7, COG3, COL13A1, CPEB2, CPEB3, CREB5, CREM, CRY2, CSRNP1, CTSK, CTSL, CTSV, CUBN, CXCL1, CXCL2, CXCL3, CXCL5,
CXCL6, CYP20A1, CYP2D6, CYP2D7, DAD1, DCLK1, DDX6, DEFB1, DHRS7, DIP2B, DLX1, DLX2, DMGDH, DNAJA4, DNAJB2, DNAJB9, DNAJC25, DNAJC25-GNG10, DNHD1, DPH3, DPH3P1, DRAM1, DTD1, DTX3, DUSP1,
DUSP10, DYRK2, EEF1AKMT4, EGR1, EGR2, EGR4, EID2, EIF1, EIF1B, EIF2AK3, EIF5A2, ELL, ELL2, ELOVL7, EMD, ENC1, ENTPD7, EOGT, EPC1, EREG, ERFE, ERN1, ETS1, ETS2, EVA1A,
EVI5, EXOC6B, FAM114A2, FAM43A, FAM50A, FAU, FBXL13, FBXW4, FCMR, FGFR1, FHIT, FICD, FIP1L1, FKBP11, FLNA, FOSL1, FOXA3, FOXC1, FOXD1, FOXL1, FRAT2, FRMD6, FTH1, FUT4, G0S2,
GABARAPL1, GABARAPL3, GABPB2, GABRE, GADD45A, GADD45B, GARIN1A, GARRE1, GAS6, GATA6, GEMIN8, GJB3, GJB5, GMEB1, GMEB2, GMPPB, GNG5, GNG5B, GOLGA3, GORAB, GOSR2, GOT1, GPCPD1, GPR157, GPR39,
GPRASP1, GREB1L, GRK4, GTF2IRD2, GTF2IRD2B, GTPBP2, GZF1, H1-10, H1-4, H2AC4, H2AC8, H3-3A, H3-5, H6PD, HAPSTR1, HAS3, HDAC6, HES6, HEY1, HID1, HIVEP1, HIVEP2, HM13, HMGA2, HMGB3,
HMGCS1, HNRNPH2, HNRNPH3, HOXA2, HOXA3, HOXB9, HPX, HSD17B3, HSPA5, HYI, HYOU1, ID2, IER2, IER5, IER5L, IFFO2, IGFN1, IL1R1, IL1RAP, IL33R, ING3, INSIG1, INTS6L, IRAK3, IRF2BP2,
IRF7, ITPKA, ITPRIP, JAK2, JARID2, JMJD6, JUN, JUNB, KATNA1, KBTBD8, KCNG1, KCNJ14, KDM6B, KDM7A, KIF13A, KLC2, KLC3, KLF10, KLF11, KLF13, KLF4, KLF5, KLF6, KLF7, KLHDC1,
KLHL15, KLHL20, KLHL21, KLHL24, KLHL29, KLHL30, KNDC1, KRT10, LACC1, LAMB3, LAMP3, LARP6, LBX2, LCAT, LCN2, LIG3, LMCD1, LONRF1, LRRC59, LRRC8E, LTBP1, LVRN, LYPD3, LYRM9, LZTFL1,
MAD1L1, MAFF, MAMLD1, MAP1LC3A, MAP1LC3B, MAP1LC3B2, MAPK13, MAPK1IP1L, MAPK8IP1, MARCKS, MATK, MBOAT2, MC1R, MCL1, MDFI, MEAK7, MED31, MEIS3, MEIS3P1, MEIS3P2, MELTF, METTL14, MFSD12, MGAT1, MGAT5B,
MIS12, MKNK2, MLF1, MLXIPL, MMD, MNT, MOB3B, MPC1, MPLKIP, MPZL3, MSS51, MT1X, MT2A, MTMR6, MVD, MXD1, MYDGF, MYO15B, MYOM1, N4BP2, N4BP3, NATD1, NAV2, NCF1, NCF1B,
NCF1C, NDRG1, NECTIN1, NGDN, NID1, NKAP, NKX3-1, NLRP1, NMNAT2, NOCT, NPC1, NPW, NR1D1, NR2E3, NRARP, NRAS, NRF1, NT5E, NTAQ1, NUDT4, NUP62CL, NXF1, NXNL2, NXPH4, OARD1,
ODAD1, ODC1, OLAH, ORMDL2, OSTC, OSTM1, OTUD1, OXTR, P4HB, PANX2, PAQR5, PAQR6, PARG, PARP6, PBDC1, PCDHGA6, PECR, PELI1, PER1, PER3, PGBD1, PGBD2, PGM3, PHETA2, PHF1,
PHF7, PHLDA1, PHLDB3, PIGA, PITHD1, PKNOX1, PLEKHG4, PLEKHN1, PLGRKT, PLIN2, PLPP5, PLXNA3, PMP22, PNPLA8, PNRC1, PNRC2, POGZ, POLR2A, POLR2K, POLR3D, PORCN, POU2F2, POU6F1, PPP1R13L, PPP1R15A,
PPP1R15B, PPP1R1C, PPP2R5B, PRKAB2, PRKAG2, PRKCE, PRPF38A, PRPH, PRSS53, PSMB7, PTK7, PTP4A1, PTPDC1, PTPN12, PURB, PYROXD1, QRICH2, QSOX1, RAB1A, RAB31, RAB3IL1, RAE1, RALGAPA1, RANBP2, RASSF8,
RBCK1, RBM4, RBM41, RELB, RELL1, RFX8, RIOK3, RIT1, RND1, RNF113A, RNF227, ROBO3, RPL28, RPL36A, RPL36AL, RRAGA, RTL8A, RTL8B, RTL8C, RTTN, RUNX1, RUNX2, S100A14, S100A2, S100A6,
SALL4, SAMD4A, SAT1, SATB2, SBDS, SDE2, SDF2L1, SEC11C, SEC23B, SEC61B, SEC61G, SELENOK, SELENOM, SERP1, SERPINB8, SERPINB9, SERTAD1, SETX, SF3B6, SGK1, SGPP1, SGTA, SGTB, SH2D5, SHANK2,
SHLD1, SIRT1, SLC13A3, SLC19A2, SLC22A14, SLC22A3, SLC22A4, SLC25A37, SLC26A2, SLC31A2, SLC35B1, SLC36A1, SLC3A2, SLC43A1, SMIM13, SMIM26, SMPD1, SNAI1, SNAI2, SND1, SNIP1, SOCS2, SOWAHC, SP4, SPATA2L,
SPHK1, SPTBN5, SPX, SRA1, SRBD1, SREK1IP1, SRP54, SRPRA, SSR3, SSUH2, STX5, SUN3, SWT1, SYT7, TAF13, TAFA2, TAGLN, TBC1D12, TBCCD1, TBX19, TBX3, TC2N, TCEANC, TEX30, TGFBR1,
TGFBR3L, THBD, THUMPD2, TIFA, TIMP1, TLE3, TMA7, TMA7B, TMC6, TMED5, TMEM121, TMEM156, TMEM158, TMEM168, TMEM236, TMIE, TMSB10, TNC, TNFRSF10A, TNFRSF10B, TNFRSF10C, TNFRSF10D, TNFRSF12A, TNNT1, TP53INP2,
TP53RK, TRIB1, TRIB3, TRIM27, TRIM33, TRIM45, TRMT10A, TRPV1, TSC22D1, TSPAN13, TSPYL2, TSSC4, TTC32, TUBB2A, TVP23B, TVP23C, TVP23C-CDRT4, TXNDC15, TXNIP, TXNL4B, TYMP, UAP1, UBE2B, UBLCP1, UFM1,
UNKL, UPF3B, UPP1, UQCC4, UQCRH, UQCRHL, USP36, USP53, VIM, VKORC1, WDFY2, WHR1, WIPI1, XPC, YAF2, YJEFN3, YJU2B, YKT6, YOD1, YPEL5, YWHAZ, ZBTB10, ZBTB49, ZBTB8A, ZC3H12A,
ZC3H8, ZDHHC11, ZDHHC11B, ZFAND4, ZFAND5, ZFP36L1, ZMAT1, ZMIZ1, ZNF124, ZNF136, ZNF143, ZNF212, ZNF266, ZNF267, ZNF274, ZNF398, ZNF561, ZNF562, ZNF622, ZNF670, ZNF697, ZNF746, ZNF836, ZNF841, ZNF880,
ZSWIM6, ZXDA, ZXDB
